Organism: Homo sapiens
Source: Gene Ontology annotations
Aspect: biological process
Evidence codes: IBA biological aspect of ancestor; IDA direct assay; IEA electronic annotation; IMP mutant phenotype; TAS traceable author statement

Genes annotated directly (36):
- ADRM1 (ADRM1 26S proteasome ubiquitin receptor): involved in, IMP PMID:11818576
- CDC73 (cell division cycle 73): involved in, IDA PMID:20178742; IEA
- CDK9 (cyclin dependent kinase 9): involved in, TAS PMID:10866664; IDA PMID:14580347; IDA PMID:16427012; TAS; 1 more
- CTDP1 (CTD phosphatase 1): involved in, TAS
- CTR9 (CTR9 component of Paf1/RNA polymerase II complex): involved in, IDA PMID:20178742; IBA
- ELL: involved in, TAS PMID:8596958; IEA
- ELL2: involved in, TAS PMID:9108030; IEA
- ELL3: involved in, IDA PMID:10882741; IEA
- ELOB (elongin B): involved in, TAS PMID:7660129; IEA
- ELP2 (elongator acetyltransferase complex subunit 2): involved in, TAS PMID:11714725
- ERCC3 (ERCC excision repair 3, TFIIH core complex helicase subunit): involved in, TAS
- GTF2F1 (general transcription factor IIF subunit 1): involved in, IDA PMID:15351637
- GTF2F2 (general transcription factor IIF subunit 2): involved in, IDA PMID:15351637; TAS PMID:7929273; IEA
- LEO1 (LEO1 component of Paf1/RNA polymerase II complex): involved in, IDA PMID:20178742; IEA; IBA
- PAF1 (PAF1 component of Paf1/RNA polymerase II complex): involved in, IDA PMID:20178742; IEA
- POLR2A (RNA polymerase II subunit A): involved in, IDA PMID:16769904; IDA PMID:9852112
- POLR2B (RNA polymerase II subunit B): involved in, IDA PMID:16769904; IDA PMID:9852112
- POLR2C (RNA polymerase II subunit C): involved in, IDA PMID:16769904; IDA PMID:9852112
- POLR2D (RNA polymerase II subunit D): involved in, IDA PMID:16769904; IDA PMID:9852112
- POLR2E (RNA polymerase II, I and III subunit E): involved in, IDA PMID:16769904; IDA PMID:9852112
- POLR2F (RNA polymerase II, I and III subunit F): involved in, IDA PMID:16769904; IDA PMID:9852112
- POLR2G (RNA polymerase II subunit G): involved in, IDA PMID:16769904; IDA PMID:9852112
- POLR2H (RNA polymerase II, I and III subunit H): involved in, IDA PMID:16769904; IDA PMID:9852112
- POLR2I (RNA polymerase II subunit I): involved in, IDA PMID:16769904; IDA PMID:9852112
- POLR2J (RNA polymerase II subunit J): involved in, IDA PMID:16769904; IDA PMID:9852112
- POLR2K (RNA polymerase II, I and III subunit K): involved in, IDA PMID:16769904; IDA PMID:9852112
- POLR2L (RNA polymerase II, I and III subunit L): involved in, IDA PMID:16769904; IDA PMID:9852112
- POLR2M (RNA polymerase II subunit M): involved in, IDA PMID:16769904; IEA
- RAD54L2 (RAD54 like 2): involved in, IMP PMID:39028815
- RTF1 (RTF1 homolog, Paf1/RNA polymerase II complex component): involved in, IDA PMID:20178742
- SETD2 (SET domain containing 2, histone lysine methyltransferase): involved in, IMP PMID:23325844
- SKIC8 (SKI8 subunit of superkiller complex): involved in, IDA PMID:20178742
- SUPT4H1 (SPT4 homolog, DSIF elongation factor subunit): involved in, IDA PMID:9450929; IDA PMID:9857195; IBA
- SUPT5H (SPT5 homolog, DSIF elongation factor subunit): involved in, IMP PMID:10075709; IDA PMID:9450929; IBA
- SUPT6H: involved in, IMP PMID:17234882; IBA; IEA
- TCEA1: involved in, IDA PMID:1708494; IEA; IBA

Genes annotated directly: involved in, IEA; IBA (4):
- EAF2 (ELL associated factor 2)
- TCEA2
- TCEA3
- EAF1 (ELL associated factor 1)

Genes annotated directly: involved in, IEA (4):
ELOA, SOX10, ENY2, ELOA2

Genes annotated directly: involved in, IBA (4):
- ELOF1 (elongation factor 1)
- PCID2 (PCI domain containing 2)
- TCEANC
- TCEANC2

Complexes and other annotated entities (5):
- DNA-directed RNA polymerase II complex: involved in, IDA PMID:9852112
- DNA-directed RNA polymerase II complex, Pol II(G) variant: involved in, IDA PMID:16769904
- DSIF transcription elongation factor complex: involved in, IDA PMID:9450929
- General transcription factor TFIIF complex: involved in, IDA PMID:15351637
- PAF1 complex: involved in, IDA PMID:20178742

Further genes annotated to more specific terms (13):
- IWS1 (interacts with SUPT6H, CTD assembly factor 1)
- EPOP (elongin BC and polycomb repressive complex 2 associated protein)
- BRD3 (bromodomain containing 3)
- USP15 (ubiquitin specific peptidase 15)
- ASF1A (anti-silencing function 1A histone chaperone)
- HIRA (histone cell cycle regulator)
- ZMYND11 (zinc finger MYND-type containing 11)
- ASF1B (anti-silencing function 1B histone chaperone)
- SUPT16H (SPT16 homolog, facilitates chromatin remodeling subunit)
- SSRP1 (structure specific recognition protein 1)
- BRD2 (bromodomain containing 2)
- GLYR1 (glyoxylate reductase 1 homolog)
- SART3 (spliceosome associated factor 3, U4/U6 recycling protein)

GO term: transcription elongation by RNA polymerase II
The extension of an RNA molecule after transcription pausing and promoter clearance at an RNA polymerase II promoter by the addition of ribonucleotides catalyzed by RNA polymerase II.
Identifier: GO:0006368
Synonyms: RNA elongation from Pol II promoter; transcription elongation by RNA polymerase II promoter; transcription elongation from RNA polymerase II promoter
Parent terms: is a DNA-templated transcription elongation; part of transcription by RNA polymerase II
Child terms with annotated genes: maintenance of transcriptional fidelity during transcription elongation by RNA polymerase II (1); transcription elongation-coupled chromatin remodeling (16)
